Set: intrinsic component of mitochondrial membrane
Species: Homo sapiens
Database: Harmonizome dataset COMPARTMENTS Text-mining Protein Localization Evidence Scores
Description: The component of the mitochondrial membrane consisting of the gene products that have some covalently attached part (e.g. peptide sequence or GPI anchor) which spans or is embedded in one or both leaflets of the membrane. (Gene Ontology, GO_0098573)
Set type: cellular component
Association: protein-cellular component associations from automated text-mining of biomedical literature
Measurement: association by text-mining

Genes (31):
AFG3L2, SPG7, PARL, OMA1, NDUFAF3, NDUFAF4, NDUFAF6, NDUFAF5, YME1L1, NDUFAF2, STOML2, RHBDL1, NDUFA9, COX10, NDUFS2, OPA1, IMMT, NDUFS3, ABCB6, CD74, STOM, SELENOS, LAP3, TIMM23, HTRA2,
ATP5PO, PHB1, TNS1, THBD, PDYN, HSPA4
